Factor: STAT1 (signal transducer and activator of transcription 1) (part 3 of 9)
Species: Homo sapiens
Database: GTRD 20.06
Method: at least one ChIP-seq meta-cluster of the factor in the promoter, -1000 to +100 bp from the transcription start site

Bound genes, continued:
LOC105377489, AC004969.1, AL355974.1, LMNTD1, LRRC8C-DT, ANOS1, ENSG00000125695, MIR3190, TRIM16, HAGHL, AC005332.1, MANEALP1, PIAS2, ZNF623, KRT18, CEP152, AQR, YIPF7, RPS15AP15, TKT, MGAT4B, ZNF709, FAM135B, RN7SKP197, REG4,
LINC02549, AGAP3, PPM1B, AL359397.1, MIR223HG, RNU6-1039P, TSPAN1, BDKRB1, KCTD17, NBAS, UHRF2, CINP, SLC6A16, DEFB135, LENG8, TDRKH-AS1, TMEM42, SPNS1, RNF208, MYCL, RNA5SP103, NR1I3, SPRY2, PCAT18, ENSG00000236285,
DNAH11, AL049871.1, AP001267.1, MIR4525, AC007655.1, KHDRBS1, CENPQ, NOL3, RAB33B-AS1, RN7SL262P, AL078587.1, ALDH18A1, DNLZ, TBC1D8-AS1, LOC101929021, GBP5, LOC124902280, ZNF606, LINC02958, ACBD5, ENSG00000219487, HEATR6, Z85994.1, TRIM15, CD101,
AC068025.1, ADAMTS7, CSGALNACT2, AC096708.2, ENSG00000230530, NAA50P2, ENSG00000274760, ENSG00000225421, HOXA11, LOC105372705, MIR1255B2, ENSG00000249049, GOPC, MBD6, LYPD5, IGF2R, SH3BP1, UBE2E1, ENSG00000251523, CCNC, CTR9, MYO1C, WWOX-AS2, C17orf114, CREB3,
HSD17B8, ENSG00000270876, AC106037.3, ENSG00000225205, RETN, ENSG00000235811, UBXN4, CEBPD, AC134043.2, IGLV1-51, AC135782.3, LINC01734, CFAP46, ENSG00000213279, SLC22A11, C10orf143, BOLA3, WNT7A, SNORC, CCDC87, OPA3, ITGAL, SERTAD3-AS1, PLCG1-AS1, VPS13B,
ERVK3-1, TMEM229B, TMCO4, DOCK10, PGF, ENSG00000223508, GPRASP3, ENSG00000238166, LINC03052, AC016831.1, PPP2R2A, BPIFA2, LOC105372321, SNORD118, OPRK1, AC015849.2, DUS1L, AL590068.1, NCBP2AS2, MED29, XRCC4, RMDN1, DGKZ, PPEF1-AS1, MAPKAPK5,
LOC105371956, POU3F1, ENSG00000274874, ENSG00000183674, RPL4, LRRC28, ENSG00000248861, ENSG00000262691, FBF1, AC003102.1, AHCY, CARF, ZNF711, PPP1R35, RNY4P16, BLOC1S3, SIAE, ENSG00000225914, ST7L, STOX1, AL139424.1, AC009511.1, AP000777.1, ENSG00000252787, AC020910.5,
AC087521.3, ARHGEF12, KNL1, MIR548G, NR2F1, SLC39A7, SPDYC, ENSG00000229048, QNG1, SDR42E2, SUSD4, LINC00515, AL355834.1, ENSG00000225446, LARP1, CABLES1, PDE1A, MRPL45, SLC22A10, RAD51-AS1, RTBDN, PSMB3P1, RHPN2, TNFAIP3, ENSG00000283263,
CCL24, AL161785.2, ASXL2, CACYBP, CHP1, CPEB4, PDGFD, ENSG00000249129, ZNF334, ENSG00000269307, PRRT3, IFI30, MIR4716, ADAMTS20, DPP10-AS1, PGA3, LOC100652758, ENSG00000227702, ARK2C, AC127894.1, ELOA-AS1, ZNF398, NKIRAS1, RAB18, ENSG00000268400,
FXYD6-AS1, MRPS17, RPS14, HEATR5B, RNU6-972P, NLRP2, MRTO4, IDH2, PHAF1, FKBP15, KIF1B, EPB41L4B, RN7SL41P, UGT2B28, ZNF865, LOC105371240, YIF1B, LINC02703, LINC01011, MIR4539, LINC01572, SVOP, MRGPRX1, AL354892.2, CHI3L1,
SLC35D4, POLL, RNF139, AC004771.4, TOPORS, ENSG00000249305, PLD2, PYGO1, GPR89P, LOC101927769, SNX2, TENT5B, SH3GL1, H4C12, ADAP2, MAPT-IT1, ENSG00000234984, ENSG00000219491, CTSW, ENSG00000278630, ZNF768, ENSG00000228437, PHLDB2, ENSG00000259096, CD300LF,
ENSG00000278982, DPPA2, ENSG00000271714, RBM42, RWDD1, IDI2-AS1, EFNB1, ZNF292, METTL27, COASY, MYOM3, PTPMT1, SNX22, CPS1-IT1, DPYSL2, BHLHE23, ADD1, PTGFRN, WWOX, AC084346.1, ENSG00000264300, JMJD4P1, KRT8P12, PYHIN1, ENSG00000272237,
FBH1, ENSG00000237580, PRTFDC1, AL162511.1, ENSG00000276923, SELENBP1, DBT, LINC01283, PDCD1, ACTG1P14, RLIM, ENSG00000228121, ZBBX, FP325332.1, ZC3H4, DIP2C, CROCCP2, LOC101929488, LINC01726, LOC102724624, LGI4, SGTB, QPRT, HRAT17, NAB2,
RNU6-738P, ENSG00000272617, DENND1A, MOGAT2, TEX10, RPUSD2, PRSS27, HLA-A, LOC124900261, ATP5MJ, FOXJ1, AL390066.1, DPF3, LINC01121, CASP2, ENSG00000262681, EIF2AK3-DT, TOMM20L, TGDS, FAM162A, ENSG00000255977, WNT1, LOC124902537, RNVU1-18, EPHA5,
BTG2, LCMT2, ANAPC11, SYS1, ZNF2, AL356421.2, SYPL2, EPPIN, POLK, AC024132.1, DFFBP1, ITGAX, RABL2B, CA5B, MIR7-3HG, AK2, ENSG00000251666, HNF4A-AS1, ENSG00000228917, ENSG00000253507, PISRT1, MKNK1, AC018607.1, EIF3H, IPO11,
ACSL6, ATXN2L, AC021192.1, SCRT1, CFAP69, RNU6-395P, ZNF114, ITGB1BP1, MYCN, SPTSSB, ARMCX5, AC006146.1, GAS1RR, SLC25A22, ENSG00000268295, AL352984.1, CCL7, RITA1, AL034550.1, PGAP6, ENSG00000260565, AC245884.9, LMTK1, AL358790.1, KAZN,
TMEM168, AL009181.1, AC004832.4, MED8, FPR2, LINC00426, SLC35A2, DOLK, AC104695.3, TNIP2, SH2D3A, CCS, AC008655.1, TRO, GUSBP5, DIO2, AC087749.2, ITGA1, EXD2, PRAF2, ENSG00000246877, NAV1, ENSG00000205215, ENSG00000278993, CYYR1-AS1,
LINC01957, TMX1, PIF1, GABRE, RPL23AP34, RNU6-456P, CEP44, DUOX2, ENSG00000237940, MBD3L1, AC111170.1, CYP20A1, RPS17P1, ENSG00000228175, ENSG00000228536, LINC02552, ENSG00000225880, VPS53, N4BP3, PCDH18, ALKBH3, RPL7AP35, LOC101928087, PSMF1, ENSG00000275630,
ISY1, PELO, ZP1, ENSG00000282199, ENSG00000255377, ZNF321P, KRABD4, NOP2, KIF9, WIPI1, KRT15, SIRAL1, SLC2A4, TNKS, ENSG00000240524, YIPF1, ZMYM1, ENSG00000226461, GPR156, TRAP1, AC123595.1, ZNF683, TAB2-AS1, MSANTD3, DAB2IP,
PHLDB3, UQCC3, ENOX1, ENSG00000230612, RNA5SP26, THOC5, CMKLR1, AL445933.2, NEDD9, PELATON, PNPLA4, GLRX2, AC005342.2, RAP2A, HMGN1P32, ZMPSTE24, AP000781.1, PCNX2, AC008763.1, PHB1P4, GPR157, FALEC, STPG1, ST3GAL1, DPM3,
CHRNA9, ENSG00000232063, RYR3-DT, PHF7, ENSG00000277878, FASN, AL645941.1, PLOD1, CIAO2A, ENSG00000253784, LOC124903574, B3GAT3, EXOC3L4, ENSG00000260285, ENSG00000255145, PRAME, LINC01483, IQSEC3, USP24, RGS5, TRIM41, ADCY10P1, ENSG00000276302, POM121L2, CFAP73,
UBOX5, ZNF84-DT, EPHX3, DEUP1, TMEM187, NOXO1, AL110292.1, PATL2, AC022306.2, SYT6, ECHDC3, ENSG00000223725, RANBP1, CLCN7, NAGPA, TLCD5, POLR1A, SPON2, MAD1L1, PRAMEF35P, STXBP6, LOC105371200, CCDC38, MTRFR, VPS26C,
UPRT, DDX11, EEF1B2, ENSG00000276089, SPRY1, PROSER2, CYP24A1, RGS10, RNA5SP48, SLC66A1, RBM28, UQCC1, RESP18, MRPL32, PSMD10, AC127029.2, CTC1, ZBTB3, LINGO1-AS1, AC243960.1, HP1BP3, ABL2, LINC01707, AC015712.4, AQP3,
CLNS1A, AMELX, OCLM, ENSG00000248925, CHRNA5, KCNC1, MIR4727, AC004908.2, ENO3, AC011369.1, LRRC37A11P, TAF4, MTATP6P26, EARS2, LYPD8, ENSG00000229922, GCNT2, LOC124900407, TMEM59, LDHC, ZFAND2A-DT, ANKRD36B, LPP-AS2, CHAF1B, NBPF25P,
CAST, PSMG3, DARS2, ENSG00000269014, AOC3, ELOAP1, CAMTA1-AS3, SETDB2, BTBD3, ZDHHC17, GPX2, ARMCX1, NRN1L, RNF212B, AC094105.1, ENSG00000205312, MCPH1, RBM14-RBM4, MED13, KDSR, RN7SL704P, HNRNPA3P12, H2BC27P, AMN1-AS1, HOTAIR,
GPR183, ARMH3, AC011450.1, PDK4, ENY2, AC018693.1, ATP1A1-AS1, RDH14, RFESD, MPC1, ZNF830, IL18BP, NNT, SNCAIP-AS2, METTL1, LINC00904, AC010487.3, PRDM8, SERAC1, PI16, PRKCI, MTND2P7, CYTOR, FAM86JP, LNX1-AS2,
FKTN, ENSG00000279362, ENSG00000243024, COG7, ENSG00000254692, MIR100HG, RBMS3-AS3, ENSG00000235205, ZNF714, REXO5, NLGN2, DPY19L4, AMDHD2, RBAK-RBAKDN, MTCO3P12, ENSG00000224403, ARHGEF2, CNIH4, TXK, AC008115.1, SLC12A1, SERINC5, ENSG00000255159, AC091053.1, GYS1,
RNU7-181P, RAD21L1, CST13P, AKAP8, CENPO, AC010761.5, ENSG00000229401, BDNF, LOC100287430, EFHC2, KNSTRN, KCNS3, ZBTB2, STRN4, FAM216A, ENSG00000223117, ENSG00000260714, ENSG00000270607, SRSF7, DYRK1A, BGLAP, ZNF551, C14orf180, MIR7974, AGAP2,
TSSK6, USP54, HDAC2, ENSG00000251003, F2RL2, ENSG00000229928, TOMM22, LDB3, AC074135.1, USP35, AL034374.1, BPIFB4, AL121906.1, RNU6-1113P, PDE1B, RAB2A, CAND2, CYP2S1, ZNF770, ENSG00000275468, MORN4, DENND4C, ENSG00000242147, AP005482.2, AC093484.4,
RNU6-1287P, TP53INP1, LOC100421116, RAB11A, LRFN1, COX15, AL160006.1, AC024267.6, AC092807.1, ADGRB2, ZMYM3, MTND6P25, PPP1R14B, PHF2, ENSG00000279354, ENSG00000225401, AF127936.1, PLSCR4, LONRF3, CYTH4, AL158211.3, GATA5, CHSY1, MATN1-AS1, KDM2B,
ENSG00000255139, NCDN, PPP1R9A, HIC2, FGFR3, TMEM41A, RNU105C, USP32, RPS11, ENSG00000280002, RPP21, ENSG00000263063, AL627171.1, BAZ1B, SH3BP4, UBR1, NEK7, ANAPC10, ENSG00000230084, CLSTN2-AS1, CC2D1A, AL121929.1, AC010542.2, RPL24, ZNF791,
AL360012.1, TMX3, ENSG00000267475, OR6S1, ENSG00000258048, NDUFAF2, TRAPPC8, LINC02569, ZFP3, THUMPD3, STKLD1, ENSG00000240751, TBC1D10C, RBM43, RIMOC1, P2RY1, CYP4F12, BTD, COMMD2, KIF21A, IRF5P1, DCTN1, NSMAF, SMO, LINC02611,
LOC101928965, ENSG00000242849, TOMM7, IFNWP19, OXCT1, SQLE, RPL17, DEFB1, LINC02875, NOL4, SLCO5A1, B4GALT1-AS1, DYRK3, OR1I1, SMUG1-AS1, ATP5F1D, NEB, ZNF25, ENSG00000264589, SPECC1L, SPIN4, STING1, ENSG00000253124, PAX5, ENSG00000223774,
MS4A1, MIS18A, TPRXL, MIR141, NCAPD2, DPP8, EFCAB5, SNX25P1, AC069148.1, STRADA, RPL34P4, AL139099.4, SYNJ2BP, GATD1, UGGT2, ENSG00000250677, ZNF343, ANAPC5, ZBTB20-AS5, TRIM36, TMEM216, RN7SL30P, URAHP, DDX17, SAP30BP,
LINC03009, SGTA, UTS2, HMGCL, EPRS1, PAPSS2, PDE3A, SBNO1, SPOP, IRF2-DT, IZUMO1, ENSG00000249347, ENSG00000279601, AL590408.1, DNAJB5, RUFY3, SGK2, FGFR3P2, STIMATE, ASCC3, PSMB10, ENSG00000230192, BCKDHA, ARRDC1-AS1, ANKRD44,
ZNF232, PARAIL, TNIP3, MT-RNR2, NSMCE4A, ADAP1, ENSG00000279664, POLE3, NUDT15, HERC3, SAPCD2P4, LOC102724446, USF3, CHRAC1, TMEM65, ENSG00000270419, LOC105375844, GPHRA, LEPR, CPXM1, DDI2, NUP98, ENSG00000249846, ZNF443, UBXN10-AS1,
ABTB3, LPAR6, COLQ, ZNF32, FMO2, GSX1, AFG1L, STK33, AP001267.2, LINC02068, TEX15, ELK1, NQO1-DT, LINC01140, TAX1BP1-AS1, LRRC4B, LOC124900449, ENSG00000250634, GPX4, ENSG00000226445, CCDC68, ENSG00000261202, ENSG00000235035, FPR1, ANKRD53,
HTATSF1, GZF1, ZNF121, ENSG00000279368, DNAJC28, THEMIS2, FOXN3, ARHGEF2-AS1, CEBPZOS, ENSG00000214265, MAPK8IP1, HIGD2B, CMTR1, BMP2K, ENSG00000254467, KLHL38, AC004233.1, SLC50A1, SLC11A1, DHX16, CD209, DCTN1-AS1, MIR760, ZSWIM4, FAM168A,
ENSG00000229067, FHIP2A, EHD3, MRPL18, STARD4, TGFB1, UQCC6, GCM1, AC027419.2, SEPTIN7P13, ENSG00000279137, FLG-AS1, AL008635.1, ARRDC4, RNU6-1260P, LINC02941, ENSG00000224452, NDUFAF1, CDH18, AP001496.1, PMEPA1, ENSG00000254061, LRP2, ENSG00000245526, ENSG00000259215,
SRPRB, ENSG00000236255, KYAT3, ENSG00000234663, PANO1, CCDC106, MIR4710, HABP4, WAC, MEX3B, LINC02757, PPP4R4, ATG5, UBL3, EXOC3L2, DCPH1, COX11, RPA1, ENSG00000272693, CWC27, CROT, ENSG00000234076, LRRD1, STAC, LOC124901355,
PLAC8L1, AVPI1, FCSK, ZNF592, TRIM56, MIR153-2, MYO3B-AS1, CEP112, RNA5SP41, ENSG00000283143, LY6G5B, AC243960.3, CLK1, EMP2, SNORA63, MIR5188, TRAPPC3L, MAPKAP1, CSNK2A2, CPNE5, AC098614.1, AC004854.2, PAQR5, ENSG00000174840, STAG3L5P,
RNU7-41P, AC069209.1, BORCS8, NPC1, SCN3B, SYNE3-AS1, DPY30, SLC38A4, TRGV1, HCCS-DT, BTN3A3, THRA, SNRNP25, KRTAP4-6, ENSG00000163602, APBB3, IGHD2-21, ENSG00000259235, PDE4D, DNAJB5-DT, TSTD1, CTSE, NOC3L, AC012485.1, AC087477.5,
AL117379.1, ATP8B4, ENSG00000258465, ENSG00000251317, ENSG00000273049, CARMIL1, AC087392.5, ENSG00000229289, ENSG00000231967, ENSG00000273004, ENSG00000269139, IDH1, MSN, PPARA, CHCHD5, AC005544.2, DDX51, GRM2, ZNF136, MKI67, PDE7A, SLC12A5-AS1, MT-RNR1, LOC105371430, ENSG00000198923,
ENSG00000243300, HINT1, ENSG00000204188, MROH7-TTC4, TLX2, TLR7, SLC30A1, ENSG00000264920, RPL7A, NDUFAF3, MANBA, VSTM2L, PKLR, CLDN1, AC132803.1, AEN, RIPOR2, CCL27, SHROOM1, ENSG00000263846, SEC16A, PSMD12, KIFBP, PRPF6, STT3B,
AL020996.1, ENSG00000205534, FAM111A-DT, H1-2, MIR4791, LOC124904478, RBM15B, AC019209.2, RB1-DT, ENSG00000267986, OR5BB1P, SLC25A20, RNF4, WBP2, C16orf54, ABCC12, YRDC, IFT140, GATA6, SYCE3, AL449423.1, GSTO2, ENSG00000269253, ZNF664, ENSG00000231188,
ENSG00000225173, RPL32P1, ENSG00000255443, RPL39, UBE2D1, DMXL2, BCDIN3D, BEST1, ATXN3, AC034102.6, AL512488.1, CXCL16, ADAM30, EIF2D, CLBA1, INCENP, AL161640.1, ENSG00000230157, SLC34A1, PITPNM2, TCF7, EXOC7, ALDOC, NOTCH4, TBC1D32,
TRAPPC9, MIR4453HG, PTPRH, ENSG00000226945, ABCC1, SERPINH1, KIF19, IZUMO4, ZNF691, VIPR1, AC091173.1, METTL18, AGAP2-AS1, RNU6-1280P, SNORA18, LOC124903094, ECI2-DT, AL159153.1, DNAJC27-AS1, MCCC1, SALL1, CTTNBP2NL, ICAM4-AS1, TSTD3, PLAAT4,
C16orf95-DT, ENSG00000271495, AC024681.2, ENSG00000271991, LOC105372441, AL136295.7, XPC, RFX5-AS1, OR56B3P, FH, CDC20, RELA, HSPBAP1, BHLHE22-AS1, GLB1L, CLGN, RNF5, REL-DT, ZNF511-PRAP1, PRXL2A, ENSG00000275359, ILRUN-AS1, LYSMD2, ENSG00000270711, ENSG00000260861,
DENND5B-AS1, MYL12A, C12orf56, LINC01258, ZBED8, LOC375196, ENSG00000218233, AC123788.1, HLA-DRB6, RNU5B-1, ENSG00000259053, SH3TC1, CCPG1, ENSG00000279713, COXFA4L2, STX16, SSPOP, COQ2, HES4, TACC1, AC091885.2, AC008957.3, POC5, LINC01569, SNX18,
SP5, ERBB3, AP001056.1, TAF8, RPL31P43, RPL13, CSMD3, TIAM1-AS1, SLC31A2, ENSG00000235050, ENSG00000261832, ENSG00000232065, EFNA3, ELF3, ANO7, FAM171A2, ZNF75A, PPIA, LRRC69, TNFSF9, ITPKA, SNORD5, BUD23, RGCC, MIR548O,
PNMA8C, RNVU1-4, ENSG00000262759, FHIP1A-DT, ENSG00000267173, AQP5-AS1, VCAM1, IRF9, FMNL2, ENSG00000273154, ENSG00000243730, MPV17, PLEKHA3, ENSG00000257135, ENSG00000120709, ENSG00000240875, MMUT, ORMDL3, VTRNA2-1, LINC02831, OR52A4P, ADHFE1, RAB19, PLN, FBXL8,
LINC01145, ENSG00000274775, CEBPB, ENSG00000257649, ZBTB38, SBSN, TNFRSF10A-DT, NUDT18, HMGB1P43, IGFBP4, ZNF622, AC005291.2, MIR2117HG, ENSG00000224220, AL589765.7, MIA2-AS1, ENSG00000255330, LOC105376314, GPN1, CHIA, ADGRG7, TRGV9, TRAF5, DPF1, ENSG00000270513,
CD1E, RMND5B, CITED2, NELFA, CREG2, ENSG00000233708, VPS51, UXS1, H2BC3, ATP6V0D1, AC022201.2, MAL, MIR376B, CLYBL, XRN1, RNU6-204P, RHOF, ZNG1A, ENSG00000263212, OVCH1, ENSG00000238038, AOPEP, RPL8P5, SF3B1, ARSF,
ENSG00000266959, TRIB2, HK2, DPYS, AC022211.1, ZNF787, PFKFB2, ZNF541, SRSF8, EXOSC4, ENSG00000203761, ENSG00000227593, LOC124904890, ARSL, C9orf163, MIR4515, DYNLRB1, CD2AP, RPL23AP82, AC010336.6, CBX2, HSPA14, MPP3, LRFN4, PSMD2,
ACBD3, USP19, ENSG00000224826, TFR2, PHETA2, SERINC4, ZCCHC2, ENSG00000268336, ENSG00000228043, SNHG29, JMJD8, MAN1A2, TOLLIP-DT, ENSG00000283234, ZNF644, MIR3181, ENSG00000254333, ENSG00000266441, NUP133, USH1G, UTP14A, AL645941.3, AL109614.1, GLE1, NPHP3-ACAD11,
ENSG00000279598, ENSG00000270344, MBNL3, SOBP, DACT3, KGD4, HOXC13, MPHOSPH8, SETD1A, ENSG00000233664, YPEL1, RNA5SP487, PSMB7, TGFBR3, MIR3189, DSCR8, ENSG00000273062, PIK3R5, KLHL41, AC016252.1, ENSG00000279082, COA4, MRPL54, VGF, ENSG00000254791,
MSRA, OGFOD1, MIR203A, AC008738.6, MPDU1, LARGE2, CCDC9, MT-TP, AC005256.1, ECSIT, ENSG00000240562, NFATC1, MPP2, AL450263.1, ATP5PB, AC092811.1, CACYBPP3, KSR2, DNM2, IK, PRKACA, AC108449.3, UBAP2, CCDC144CP, ENSG00000283515,
NIFK-AS1, SMAD7, INPP5D, AC096920.1, AAAS, TRMT1, AMPD2, MSL3, OCRL, MIR4428, RNASEK, FAM168B, RNA5SP79, RAB5C, DIAPH2, FYTTD1, AC015878.2, RPL7, TNFSF15, KRR1, ZNF652-AS1, LINC02846, NRXN3, MPZL1, ZNF85,
KAT6A, AXDND1, AL031274.1, WWTR1-AS1, AL034349.1, HOMER3, AGBL1, AC016717.2, SLFN11, RPL4P4, EMSY, ADAMTS3, ENSG00000258633, ESAM-AS1, RBM48, ENSG00000235734, C10orf88B, TEAD3, ENSG00000244167, RN7SL457P, FHIP1A, HOXA-AS3, JTB-DT, KDM1B, USP42,
CNGA4, LOC100419562, AL359918.2, OLIG1, VAT1, ZNF260, OBSCN-AS1, ENSG00000259722, CDK6-AS1, CCT6B, UBE2T, ENSG00000272269, AP005137.2, PSMB3, AC021491.1, ENSG00000249741, GON7, ENSG00000238221, LINC02265, MTERF2, ENSG00000228737, PDCL3, AC137630.3, LIN37, ALDH1L1,
LINC03046, TRIML2, ITGA9-AS1, RPL17-C18orf32, USP38, GABRG3-AS1, UBQLN1, IRF2BP2, LOC105377134, SOCS1, ZBTB43, TDP1, PAIP2B, ENSG00000280142, ADNP-AS1, LINC00892, TRAV22, COP1, UBR5, CCDC30, PANK3, DNAL4, ENSG00000236527, PVR, SPATC1,
MOCS2-DT, MARCHF8, ENSG00000237166, ENSG00000246323, MIR320A, NIPSNAP2, AC127024.2, RAC1P7, ENSG00000250282, AC010422.2, SVOPL, PARP6, CAMK1G, HLA-DQB1, CDK12, EPC1-AS1, PHB2, TMEM102, HYI, GRPEL1, ARRDC2, FNTA, AC112198.3, HSPA6, SLC67A1-AS,
ARL10, MC2R, EFHC1, MT-TC, ENSG00000273537, ZNF542P, TMEM123-DT, MSH2, IL1RAP, GLTP, MRPL1, SMARCD1, DBNDD2, ZACN, SAR1A, SSR2, ERMN, HDDC3, AC099681.2, LOC107985532, GALC, AC135279.4, PCTP, AL080276.2, TRBV8-1,
KLF11, ZNF534, NME6, AC114730.1, COQ8B, SMARCC1, ENSG00000273217, RCOR3, TMPRSS15, ENSG00000279886, CEP63, ENSG00000224806, LINC00466, DHRS2, ENSG00000269026, NPRL2, KCTD16, ENSG00000277755, AP002433.1, CEP55, WDR55, TMEM181, RIC8B, MAPK10, TUBA4A,
NUPR1, ENSG00000248996, TXNDC2, SNX9, PISD, GNPDA2, MIR4487, CLPSL2, APOO, CNR1, ZNF599, C3orf86P, ASCC1, LDHB, PTX3, PABIR2, HNRNPA1, ABCA11P, LOC100288590, LINC02105, CYTL1, AL158152.2, GABARAPL2, SAXO3, ARRDC3,
CCNE1, AL359182.1, TERC, AC005546.1, HMGN1P13, LINC01444, AL359711.2, LOC101927702, GALE, ZNF211, AL033504.1, NOCT, DOC2A, POLE2, METTL22, SEMA3C, SERBP1, ZFYVE19, AC114803.1, H3C1, SNRPA, NECAB3, CACNA1A, HSPA5, ARL5C,
KRT42P, DAZAP2, MGST1, SCARB1, IFI35, ZCCHC24, MYOM1, OR1S2, FBXL12, KCTD18, ENSG00000267121, RASGRP1, ZNF641, SNORD32A, RPS27AP4, CHRNE, LOC124900334, GIT1, RNU6-906P, LY96, MRPS30-DT, IGHV3-79, TAF9B, ENSG00000261147, PPME1,
ENSG00000249216, ENSG00000280734, RABGAP1, TMEM198, ENSG00000260774, MYEF2, PROK2, AC018410.2, RNA5SP244, ZNF326, GBA2, ENSG00000231646, ARID3A, PXK, CCDC181, LOC101929494, EGFLAM-AS4, ERP29, ENSG00000216859, RAD52, MT2A, ENSG00000263809, SLC16A14, LZTS3, TARDBP,
SRP54, LINC00941, AGBL4-IT1, MS4A6A, LTB4R, AL391069.3, LINC03146, PLAC9, RGS1, NECTIN3, KCNC3, ATP5F1AP4, SESTD1, CLCNKB, EPHA1-AS1, RNU6-1201P, HAPLN4, PHPT1, HAAO, CDCP2, AL121820.2, PPFIA1, RNU6-287P, CPPED1, GCLM,
HTRA2, FAM204A, NPAS3, PLA2G4C-AS1, ENSG00000280453, MIR4482, UROS, MIR4692, GLMP, ISM1, MIR6779, SNORD63, C4orf51, HID1, HPGDS, ZBTB48, AC015908.4, MNMIP1, ASCC2, ENSG00000283382, DEGS2, AMANZI, STX1A, ARID5B, BCAT1,
CLEC12B, TTF2, ENSG00000255710, DDX31, SMC5, SPATA20, DHX58, NLGN1, ENSG00000176124, RN7SKP175, FGFR2, STX4, LRRTM3, UBXN11, LINC02352, WDR35, LOC105375875, ENSG00000196266, GREM2, LOXL4, TIMELESS, DYNLT1, ENSG00000225185, ENSG00000259273, AC068768.1,
ENSG00000234207, URGCP-MRPS24, ENSG00000260352, ENSG00000271560, AC211476.2, MLST8, PRPSAP1, LOC646548, MIR4500, MMP11, KRT19P2, PCDHGA12, ENSG00000259522, MIR4798, IL1B, BEND3, MAT2A, TTLL4, PTH2, ENSG00000242206, UGDH-AS1, DTNA-AS1, AC015813.4, ZNF367, ENSG00000261604,
ENSG00000249238, DCAKD, AC097532.2, SNORD55, RNU6-1106P, UBE2L3, ART5, CCT8, RCE1, AC118553.1, ENSG00000280916, KIF12, NAGK, PPDPF, NUTF2P5, UCA1, PPP1R37, CHD8, SPNS2, FEZF1, BASP1, BDH1, AC135048.2, ENSG00000231392, P2RX4,
RRAGC, MRPS31P1, ENSG00000272556, ELP1, PAQR4, ENSG00000257355, SMYD4, MIR942, RN7SL782P, RPL21P122, AL355581.1, CENPU, NPM1P52, ENSG00000238141, ZWILCH, SKIC2, LINC02099, POC1B-GALNT4, NCOA3, VKORC1L1, CASP10, NRBF2, NOP16, SPATA17-AS1, LINC00499,
REXO4, SLC9A5, PPAT, GPR176, ENSG00000254610, ENSG00000269749, PATJ, SLC31A1, PPP1R16A, DBIL5P, SLC35A1, RNASEH1, DDX18, EMILIN1, ANXA10, LOC101928389, ZNF862, LGALS8-AS1, ZC3H7A, ENSG00000229201, LINC00457, MORC3, ZNF23, TMEM121, M1AP,
NUP210, CHD1, ENSG00000248993, TSKU, SENP6, PCMTD2, TM2D1, INSC, SERHL2, ENSG00000280020, MIR607, ASIC1, SIPA1L1, FICD, CENPL, HHIPL2, OAF, PSMA6, MBNL1-AS1, ENSG00000275592, ASB2, TMEM234, YAP1, REXO1, AC008808.1,
ENSG00000224671, AC007403.1, PRDM9, JPT1, AC009522.1, MT-TD, TK2, AL161937.1, NSDHL, GPRC5B, SFXN4, ENSG00000249240, ULK2, NPAS1, EIF3A, KBTBD6-DT, ENSG00000279121, MCM4, FAM20B, ENSG00000236773, LOC105373346, ENSG00000261326, ENSG00000267370, BRIP1, CCDC14,
RNA5SP45, DDX60, GOT2, S100A4, SLC5A5, PHF1, KCTD10, HNRNPA1P21, LCMT1, ERN2, OR2D3, RFXAP, STON1-GTF2A1L, AL118556.1, AC090115.1, IKBKB-DT, RNU6-881P, IL10RB, ENSG00000172912, PGBD2, CIAO3, ANKHD1-DT, PPP2R2D, TUBA8, ABLIM2,
PPP1R42, CAPN3, ENSG00000256237, MIR181D, ENSG00000186369, WDR83, ARHGAP40, ELL, LZTR1, SUPT16H, CAMK2G, MIR933, GRM7, BRD7, PIEZO2, ALPK1, CTAGE10P, SHISA8, CCDC43, CRPPA, GTF2IP4, RSPH1, SLC25A1, ARHGEF19, FOXO1,
SLC30A9, CLDND2, BCL2L12, SEMA6A-AS1, CUL4A, TRIM71, ABHD14A, AC104187.1, SLC4A9, SNAPC2, CYB561D1, LINC01826, RAD21-AS1, ZC3H18, SPATA42, ENSG00000251518, CFAP92, ENSG00000283321, SF3A2, CORO7, RN7SL124P, SMKR1, ENSG00000250538, ARFIP1, ENSG00000267174,
ENSG00000228242, RTN4, EXTL2, CACNG5, TMEM132A, TPM3P9, C1orf198, AC005013.1, ENSG00000269009, SF3B5, SMC6, RNU6-1088P, MARS2, GPATCH11, ELN, ASB15, EGR1, AC083862.2, F3, SERPINB12, AC004839.2, ZBTB11-AS1, HNRNPA1P57, ENSG00000280387, LINC01932,
ERGIC3, COMMD6, CRYAB, FANCI, OGDHL, GK5, ENSG00000235159, ARHGEF16, ENSG00000241499, AC074389.3, ROBO3, CATSPERE, LINC00327, PPA2, MIR4698, AC022182.2, AC105105.1, HACD3, SCOC, FSTL4, ENSG00000261232, ENSG00000258244, CEP20, TXNIP, HSF1,
AC024909.1, AC108673.2, CCDC138, DPH5-DT, PEG10, TMPRSS4, LPGAT1, FBXO15, AL356652.1, ABCA8, ENSG00000237786, AC103702.1, PGAM1P6, ADGRE5, ENSG00000271119, ZNF69, GPN2, STAG1-DT, AP001476.2, ENSG00000236216, INTS14, VMP1, KDM8, LOC124900369, AL512288.1,
RGS20, BNC1, GINS4, EMC9, RNU6-354P, ENSG00000226853, MTF2, ENSG00000228643, METTL21A, FAM221A, AMN, ENSG00000267325, FBXL9P, KRTAP10-12, THTPA, AF181450.1, RPS21P6, RABIF, NSD1, AL138885.2, ADAM15, INO80C, ENSG00000258476, SLC9A7, MTND4LP25,
AC097724.1, HSPB6, SLC16A9, MZB1, IMPA2, MIDEAS-AS1, SFXN5, RSAD1, ENSG00000226072, AL645608.1, RN7SKP114, P2RY2, ST3GAL2, LINC00857, SLC9C2, ENSG00000253445, SHOC1, AHSA1, ENSG00000243981, RFX3, UTRN, ENSG00000270024, ENSG00000182057, PRRX1, LOC101928893,
PRADC1, AC023481.1, PDP1, KDM1A, ZNF417, CFAP96, CERK, ENSG00000224361, RNU5F-1, TSNAX-DISC1, GIMAP4, FBLN7, ZRANB2-DT, AMOTL2, KIAA0513, ENSG00000223473, ZNF582, LOC105373418, MLLT6, QKI, STX10, NCLN, LSM6, TMEM18, ENSG00000255497,
AC133065.1, DZIP3, ENSG00000272525, MIR3678, ENSG00000256073, ENSG00000214460, CLPP, PIGO, ENSG00000267422, SRGAP3-AS3, EVPLL, PTPN18, ENSG00000231550, SNHG31, MIR1206, RNU7-152P, CLTB, TESK1, AC114939.1, AC092068.1, PJA2, VAMP8, LOC105375638, MMS22L, LINC01784,
ZNF285, RAB3A, UCHL3, CANX, SLC39A1, AC011005.4, LINC00613, FEN1, DUSP13B, LINC01010, ZNF613, NHSL3, ALKBH7, LAMTOR4, AC104389.2, ENSG00000229104, LOC101927687, CRIM1, FBXO8, ENSG00000261423, RNU6-411P, MRPL48, HS6ST3, RN7SL814P, RNF103-CHMP3,
METTL14, MIR374C, RNF166, ENSG00000227432, OTX1, PRMT5-DT, IFI16, LINC02173, ERI1, PRTN3, AC079328.2, RNU4-78P, NKRF, ENSG00000243280, SAP30-DT, PPRC1, SDS, MIR4278, AC074212.1, TPI1P2, ENC1, SLC35E1, SNRPB2, CSMD2, FNDC4,
ENSG00000246334, SUV39H2, NFIX, EDN2, AC015871.4, SIGMAR1, AC092567.1, AP004609.1, AC040896.1, OLFML2B, AL139288.1, ENSG00000268742, LINC02202, NIPA2, HNRNPUL2-BSCL2, C11orf21, PIN1, TEN1, KIF4A, AL358613.2, ZFP91, PROX2, LIAT1, AFG2B, PELP1-DT,
WWC2-AS1, HCST, ENSG00000213110, SIVA1, LINC00658, CHROMR, CHRM3-AS1, RPA2, OR10J4, ENSG00000232492, ZDHHC13, RNA5SP135, RHBDD2, ENSG00000271109, CTSH, ENSG00000269473, PPP1R3F, HSP90AA1, LPAR5, GBGT1, ENSG00000256282, NXT1, SRSF4, UBE2A, ENSG00000279423,
HSD11B1, EPN1, LSMEM1, FGF13, MBOAT7, LHFPL2, TIPE1, HEMGN, KRI1, MALAT1, ACAP2, ENSG00000224311, SULT1C2P2, PSPC1, ENSG00000254518, ENSG00000266575, ENSG00000279512, GKN2, AC010336.1, CDCA8, HERC2P2, ST20, TMEM268, ENSG00000235586, HSPA1L,
GALNT1, LIMK2, CLIP1, YWHAZ, RAB39B, BCL7A, RNF157, POU6F2, HIF1A, LOC124900324, RPL26P13, MAP7D1, AL136361.1, ZNF728, VEGFC, LINC01585, TMEM220-AS1, CDC20B, CHMP5, SYTL2, VIT, NEMF, TSSC4, ZNF579, KCNJ3,
GGCX, RN7SL418P, ATP5PDP2, RAD23A, CAPZA2, THRB, OIP5, UCP2, BRME1, LINC01644, MT-TM, PPIF, LOC105375903, FDFT1, AC244453.2, NFE2L1-DT, PPP2R5A, ORC3, MIR6090, SLC38A4-AS1, LINC02217, CCDC28A-AS1, NOX4, AC010883.1, ENSG00000228252,
AC012485.2, MROH2B, TMEM74, RNU6-293P, ELOB, NSMCE2, FANCD2, POP4, XAB2, HSPB1, LINC03040, CHCHD3, IRAK1BP1, ENSG00000266885, AC092958.2, DLL3, DNAJC25, OS9, ARMC9, AC087273.1, SQLE-DT, ZNRF3, ENSG00000280406, RPL23AP70, BLOC1S4,
PRSS30P, RNY4P34, AC007333.2, KRT8P15, LUZP1, UGT1A5, AGPAT3, ENSG00000236182, SLC44A3, SRD5A1, FBXO45, THBD, ZNF775-AS1, EXPH5, RN7SL698P, RNA5SP301, MICU1, ATP8B2, DOP1B, DARS1-AS1, ENSG00000228909, UCHL1-DT, TNP2, AC108136.1, PCYT1B,
KRTCAP2, KCP, ZNF584, CCDC200, GUSBP11, TCHHL1, FRK, IFT74-AS1, ENSG00000232504, ZNF442, HIF1AN, MTO1, UBA52, LSR, ENSG00000277324, UBL4A, XPO1, FLT1P1, LINC02546, LRRN2, AC108134.3, MYCBP, ENSG00000259115, TOM1L2, ORC4,
NKAIN2, SNURF, RNA5SP158, ERC2, RINT1, ENSG00000232624, INTS15, LINC01132, SNHG15, ENSG00000279507, RNU6-331P, ENSG00000248278, NIPAL3, MAML2, ENSG00000261485, ENSG00000267497, CCDC69, LINC02357, RCN1, PDXP, ENSG00000278991, EBF2, BX539320.1, ABCD1, CDIN1,
NHSL1, AC022001.2, DPM2, AL136301.1, MIR4674, MYO1E, MT-ND4, ENSG00000279193, AP000864.1, ENSG00000277782, AC144450.1, BRD9, SH3BGRL2, NUDT8, SMCR2, COL2A1, PELI2, RABGAP1L, ENSG00000249773, MRPS28, CCDC18, GLIPR1, NLRP6, CD2, LINC01003,
C12orf57, ENSG00000226856, LOC101928797, ENSG00000235944, RAE1, ENSG00000229715, TGFBR1, LOC124909496, SUGT1P3, JARID2, ZNF571-AS1, LINC01069, ENSG00000257730, CFAP90, MTCO1P49, AL590440.1, ANKHD1-EIF4EBP3, CIBAR1-DT, ENSG00000279689, HAUS1, RNU7-27P, PPP2R5D, ENSG00000255835, MECP2, TVP23C-CDRT4,
TIMP4, PKHD1L1, CCNYL6, STIM2-AS1, HIGD2A, SLC2A6, ANG, ENSG00000228015, EMD, TRIP4, MSH5, KIAA0753, WASHC2FP, U2AF1L4, EDAR, SAP30L-AS1, AC012181.1, COL25A1-DT, AP003555.1, ENSG00000279466, UBE2E3, PANK2, RSPH3, LINC00326, ENSG00000250517,
SNORD114-14, LRIG2, NPR3, FKBP5, SYNJ2BP-COX16, LOC124902337, CDKL2, RWDD3, LUCAT1, ADGRE1, ABHD10, ENSG00000231207, KMT2E, RPL23A, KPNA5, LINC01778, MED26, LINC01227, ENSG00000271269, MC1R, AL591845.1, ZBTB41, ENSG00000237887, TKFC, RBM27-POU4F3,
IGHV7-27, MCTS1, IFT81, RPP25L, LOC124902108, UBE2Q2P2, RGS12, ENSG00000258504, ENSG00000278217, KIF6, ENSG00000271220, SNHG32, ENSG00000276685, POGLUT1, MUCL1, ENSG00000283197, LOC105371062, C1RL-AS1, DDHD1-DT, FHIP1B, GAS1, ENSG00000215067, RNU6ATAC, ANKEF1, AL139348.1,
IGFL4, CRNKL1, CD226, ANGEL1, OR5D16, SATB2-AS1, REEP4, ZSCAN5A-AS1, MIR3187, MOK, AC024451.4, CACNB4, ARHGAP25, KIAA1328, HAUS2, TSR2, WDR44, PPP3CA, HFM1, DHRS9, RSL1D1, RNU6-369P, AL139287.1, SHISA7, POLR2F,
MOCS2, ENO1P3, PENK-AS1, RPP40, CHORDC1, AC007603.1, MIR3713, AC002519.1, CCDC137P2, VSNL1, MAP2K5, BAP1, TRABD, PPP2R2B, ENSG00000233825, RNU6-316P, ENSG00000258957, GPRIN3, IPO4, LINC00960, AL445493.2, ENSG00000268849, IQCE, RPL36AP20, ZW10,
AC011456.1, RNA5SP351, PRRX2-AS1, MIR6797, PLEKHG5, STAT5B, MRGBP, CFAP45, URI1, CRAT, LINC00847, PCIF1, ENSG00000226213, CCNI, AC008280.3, ENSG00000272146, ZNF653, CX3CR1, COPG2, WNT10A, TCEAL9, TTLL7, SCARNA3, HIVEP3, CASKIN2,
ZNF264, ENSG00000249776, EFR3A, FAM135A-AS1, RBKS, GLO1, PACRG, SHH, GPD2, LOC100133316, LST1, TRBV14, MICOS10-DT, ENSG00000250191, ENSG00000236894, LINC02693, MIR548AC, SERTAD1, SLC9A7P1, ARHGAP31, TPD52L2, ENSG00000216710, ENSG00000257364, FAM43A, MTARC1,
GBP1, ENSG00000233236, CYP26B1, CUL9, AF240627.1, STX18, RND1, TERB1, AC079801.1, HCP5, TP53AIP1, TLE2, NLRX1, ZEB1, ENSG00000259047, RNU7-185P, MFN1, RORA, NDUFA11, SNRNP40, RPS15AP12, RTF2, AC136624.1, SNORD48, GGA3,
ENSG00000226510, RN7SL172P, FZR1, FBXL15, GRTP1-AS1, ESAM, SNORA41B, LOC101929657, ENSG00000181227, OR5M8, FAM47E, SLC2A9-AS1, PWWP3A, TAGLN, COPS7B, ENSG00000250727, G2E3-AS1, CLK4, TAPT1-AS1, TUBGCP4, ENSG00000278852, CKAP2-DT, SRGAP1, ENSG00000149557, PWWP2A
